# common atrial chamber right part venous valve

Organism: Mus musculus
Source: Alliance of Genome Resources curated wild-type expression
Aspect: anatomical structure

Genes expressed here (2):
- Shox2 (SHOX homeobox 2): (TS17, RNA in situ) PMID:19166829
- Tbx3 (T-box 3): (TS17, RNA in situ) PMID:19166829

Identifier: EMAPA:17010
Parent terms: part of common atrial chamber right part valve
